# GOBP_POSITIVE_REGULATION_OF_AMINE_METABOLIC_PROCESS

Organism: Homo sapiens
Source: MSigDB 2026.2.Hs, GO biological process

positive regulation of amine metabolic process

Members (6):
- ABAT (4-aminobutyrate aminotransferase)
- PARK7 (Parkinsonism associated deglycase)
- HPRT1 (hypoxanthine phosphoribosyltransferase 1)
- NPY (neuropeptide Y)
- VPS35 (VPS35 retromer complex component)
- PAOX (polyamine oxidase)

Exact source: GO:0033240
